CD8+ T-Cell Action Impairment in HIV Type 1 Infection
Homo sapiens, Enrichr library Elsevier Pathway Collection

Set type: genes taking part in a curated pathway
Resource: http://www.transgene.ru/disease-pathways/

Genes (30):
CD247, CD3D, CD3E, CD3G, CD8A, FASLG, FCER1G, FOS, GRB2, GZMA, GZMB, IFNG, ITPR1, JUN, LAT, LCK, LTA, MAP2K1, MAP2K2, MAPK1, MAPK3, PLCG1, PRF1, PTK2B, RAF1,
S100B, SOS1, TRA, TRB, ZAP70
